Cysteine-rich secretory protein, allergen V5/Tpx-1-related
Homo sapiens, Harmonizome dataset InterPro Predicted Protein Domain Annotations

Link: https://www.ebi.ac.uk/interpro/entry/IPR001283
Set type: protein domain
Association: protein-protein domain associations by sequence similarity to domain signatures
Measurement: association by computational motif search

Genes (15):
GLIPR1L2, CRISP3, CLEC18B, CRISPLD2, CRISP2, R3HDML, GLIPR1, CLEC18A, CRISP1, PI16, CRISPLD1, GLIPR1L1, GLIPR2, CLEC18C, PI15
